Organism: Homo sapiens
Source: Harmonizome dataset GDSC Cell Line Gene Expression Profiles
Set type: cell line
Association: gene-cell line associations by differential expression of gene across cell lines
Measurement: gene expression by microarray

High expression (159):
ADGRL4, BCAR3, SCARF1, FBXL4, INHBA, SEC14L1, PDPN, MICAL2, ECE1, DLGAP4, POFUT2, GLP2R, ENTPD4, GUCY1A2, CEBPB, DPM1, DDX52, HIF1A, NID2, SAA4, SNAPC1, CDH13, ZNF133, G0S2, COLEC10,
DRD3, PPP1R13L, ASCL3, ALDH1B1, CXCL6, PLK3, TPCN1, RGS9, ARMC9, SCG5, MASP1, PHF1, DEFA4, BLTP1, ABCA6, CXCR6, RABGGTB, TNFSF11, FN3K, NMT2, ASXL1, AGPAT3, VEGFA, HEG1, SLC9A5,
MYL3, SCP2, COL16A1, PTPN1, GSDME, EPS15P1, VCAM1, C8A, TRIM8, CDKN1C, ZBTB33, CTSB, SCAND2P, CACNA1F, RAI14, PRKG2, CMA1, ABI3BP, KCNK3, ZC3H12A, AP4E1, MINAR1, CD209, TRIM37, TGM2,
SIX1, SIRPG, WDR55, ABCG1, IFNA10, EPHB2, ZNF337, AFAP1, CAMLG, DKK3, IL13RA2, COL8A2, DTWD1, RRAS2, COPB1, USP19, THSD4, MATN1, TPM1, PTPRB, PPP4R2, LRRC47, CSF2, AMPD3, SLC6A5,
ZHX3, TM2D3, CLP1, TIE1, EDDM3A, NKX3-1, ULK4, GREM1, SLC4A7, SKP1, AEBP1, KCNJ12, FBXW11, THRB, MARK4, LHX5, LRP4, TAS2R13, PAX8, NEK7, TEX13A, PELO, EVC, CXCL1, MAP3K5,
CTNNAL1, TMEM132A, GBP2, LGALS13, GP1BA, PHF20, LTBP2, TAS2R1, IL24, TFPI2, PLCB4, IDO1, TNIP1, BHLHE41, EHD3, EIF4E2, ADGRE1, TGFB2, TPP1, LOC440895, CSF3, HEBP1, TRIM23, CA5A, LALBA,
DDX27, GABBR2, AVPR1B, ITGB8, FBN1, ZFP64, EDNRA, LILRP2, GFOD3P

Low expression (138):
PPM1F, STK16, CKS1B, IRX5, ACIN1, IDH1, POLR2J, H2BC5, EXOG, FDPS, PDPK1, CHD9, NUDT6, CEP350, ASL, POLE, XRCC6, PARN, DNAJB1, SFTPC, DDX39A, CDC25C, COX6C, CDC6, PLK1,
ATG16L1, STX17, CLDN15, H2BC12L, ARMC6, IPO8, FANCL, TUBGCP5, RPH3A, LUC7L2, POP7, CNTRL, E2F1, PHKB, KIFC1, ITGA10, CCDC9, LSM7, MCM3, CHD1L, RFWD3, H2BC6, PRCC, NDUFA7, FAM76A,
HDHD5, EZH2, CCT3, KIF20B, TRIM26, ECM1, TNPO3, DCTN5, MELK, DBR1, SLC26A4, BARD1, DBF4, AGPS, PHTF2, DUS4L, HACD2, SCD, CENPF, PPP2R1A, FANCA, MAP1A, NCOR1, PPP1CA, ARL4A,
ATP5MF, KIAA0586, DCLRE1A, BRCC3, SCAF4, BUB1B, PRUNE1, H2BC7, SLC7A5, MEGF8, KIF4A, LMNB1, HNRNPM, H1-6, AGAP4, DLD, FUS, POLD2, SRSF2, ZNF768, CNOT4, CHCHD2, HMOX2, NCOA2, TMCO1,
MRPS14, ORC5, CACYBP, BIRC5, PCYT2, KIF15, ID2, HAX1, APTX, PARP1, ORC1, SLC39A4, DCTPP1, NUP205, NUP50, EIPR1, TMOD3, MRPS12, KIF14, GET3, RAD51, DCAF4, TIMM10B, MRPL28, UTF1,
LDB3, GNB2, WDR26, METTL16, SPC25, ERI2, ASPM, DBI, TPR, PMF1, CRKL, KIF22, CENPE

Gene set: BCPAP
Human papillary thyroid carcinoma derived cell line. (BRENDA Tissue and Enzyme Source Ontology, BTO_0004736)
